Oip5
Mus musculus, miEAA, miRTarBase mature

microRNAs (14):
mmu-miR-1b-5p, mmu-miR-297b-3p, mmu-miR-3066-5p, mmu-miR-453, mmu-miR-466a-3p, mmu-miR-466b-3p, mmu-miR-466c-3p, mmu-miR-466d-3p, mmu-miR-466e-3p, mmu-miR-466m-3p, mmu-miR-466o-3p, mmu-miR-466p-3p, mmu-miR-467g, mmu-miR-541-5p
